Gene list: XRN1
Species: Homo sapiens
Database: Harmonizome dataset Pathway Commons Protein-Protein Interactions
Description: 5'-3' exoribonuclease 1. This gene encodes a member of the 5'-3' exonuclease family. The encoded protein may be involved in replication-dependent histone mRNA degradation, and interacts directly with the enhancer of mRNA-decapping protein 4. In addition to mRNA metabolism, a similar protein in yeast has been implicated in a variety of nuclear and cytoplasmic functions, including homologous recombination, meiosis, telomere maintenance, and microtubule assembly. Mutations in this gene are associated with osteosarcoma, suggesting that the encoded protein may also play a role in bone formation. Alternative splicing results in multiple transcript variants. [provided by RefSeq, Sep 2013] (NCBI Entrez Gene Database, 54464)
Link: http://www.ncbi.nlm.nih.gov/gene/54464
Set type: interacting protein
Association: protein-protein associations from low-throughput or high-throughput protein-protein interaction data
Measurement: association by data aggregation

Genes (303):
PLEKHG2, ATP1A1, SQOR, SLIT2, DNAJA3, PSMA2, GTF3C4, ARHGEF2, SLC61A1, MSH3, UBC, IGF2BP2, SNRNP200, DHX15, RAF1, RFC2, XRCC6, CCT4, TRIM28, RPA3, GCN1, PABPC4, NUP133, MYO9B, RANBP2,
RFC5, KPNA2, PPAT, NDUFA5, MMS19, GLMP, ACOT8, ADGRE5, IDH3B, CCT3, COPG2, PRADC1, NEK9, HNRNPA0, MYO5C, NDUFS2, CHTF18, MSH2, EXOSC8, NDUFS1, PSMC4, SHOC2, EP400, LSM4, IRS4,
IPO9, VWA5B2, IPO13, MYO9A, LSM7, TOP2A, CCT2, DNASE2, DIMT1, NUCLEOLIN, FBXW7, PSMD3, GSPT1, TRRAP, SMG5, NONO, C1QBP, PLOD3, AP1G2, DDX20, DDX52, HSPH1, HECW2, ZC3HAV1, TUBG1,
PSMD2, SEC61A1, UPF3A, TCP1, SPATA20, HSPD1, MAPKAP1, H2BC13, POLR2A, SPTLC1, LDHA, RPP30, HNRNPA1, LGALS3BP, ZFP36, EDC4, SMARCC1, ETFA, RFC3, U2SURP, CCT8, TRMT1L, ATP2A2, IQGAP3, ZNF121,
PSMA7, BMI1, SQSTM1, CCN1, RPN2, CTSH, NDUFS3, POLD1, PCBP1, SMC4, LEPR, NOP56, EIF4ENIF1, SLC25A12, DCP1B, AASS, MYC, SLC25A1, ANGPTL6, POLE, GANAB, ALDH1B1, KPNB1, PTGES2, MOGS,
CSE1L, MRPS34, HSPB1, TARDBP, ATP5F1C, UBE3C, LSM2, TUBA4A, DYNC1H1, ELP1, IPO7, ALDOA, PPP2CA, PSMA3, GTF3C1, EIF3I, SUCLG1, FADS1, LSM3, SMG1, PSMC2, ZNF281, ABCB7, TTC27, YWHAQ,
FBXW8, PSMC1, RUVBL2, CBX5, HDAC1, SMARCD2, EIF4A3, EXOSC1, PSMC6, TMEM50A, DCP1A, TOP1, PSMB5, SMG7, PSMC3, DPP7, HNRNPF, SLC25A11, CEPT1, LONP1, DDX1, RPA1, DNAJA2, MYBBP1A, WDR77,
HUWE1, FBL, ATP5MC2, PLK1, GCDH, SDHB, SMG6, PSMA5, MCM7, GTF3C3, LMNA, NDUFA8, OAT, GTF3C2, YWHAB, PPP1CA, XPO1, POLR2B, B3GALT6, EXOSC2, PABPC1, CENPBD1P, IGF2BP1, ARL1, SMC2,
PATL1, HACL2, SRRM2, EXOSC6, PPP6C, HEATR1, PSMB4, SIRT7, MLH1, XPOT, LSM1, ASS1, ALDH18A1, PSMA4, DDX3X, UBR2, ERCC3, XPO5, IQGAP2, DPM1, EXOSC10, LSM5, NDUFB9, PSMB3, PELO,
KPNA4, IDH3G, LRPPRC, AKAP8L, ARF4, HADHB, RNF187, KATNB1, HELLS, EEF1G, P4HA1, RNGTT, PSMA1, LSM6, PRKDC, PSMB1, HDAC2, ACTL6A, DNAJB6, BCR, MAX, PRPF6, PSMD4, RNH1, XRCC5,
SSR4, ATP5MF, RPN1, MRPS22, RPA2, MTREX, IDH3A, IRAK1, SMARCA5, PPT1, UPF3B, HNRNPK, COPG1, EFTUD2, AKAP8, CHD4, CDK1, MARS1, EIF3E, SLC25A13, RUVBL1, AGO2, UPF2, SKP1, FANCD2,
WAPL, CTSB, HASPIN, STAM2, CCT5, NUP153, RBMX, IPO4, MTCH2, YWHAE, PTPN14, SARS1, MSH6, TMPO, NDUFA13, BAG6, EIF4A1, SKIC2, NDUFB10, POLD2, C1GALT1, HIGD1A, GTF2I, PSME4, UPF1,
CCT6A, MAN2C1, TUBGCP2
